Organism: Mus musculus
Source: miEAA, GO Annotations indirect mature

microRNAs (12):
mmu-let-7b-5p, mmu-miR-129-5p, mmu-miR-15a-5p, mmu-miR-182-5p, mmu-miR-26a-5p, mmu-miR-31-5p, mmu-miR-324-3p, mmu-miR-340-5p, mmu-miR-541-5p, mmu-miR-758-3p, mmu-miR-9-5p, mmu-miR-96-5p

microRNA set: poly-pyrimidine tract binding (GO:0008187)
